Organism: Danio rerio
Source: FishEnrichr library GO Biological Process 2018
Set type: genes annotated to a Gene Ontology biological process

Genes (12):
atg5, atg7, becn1, gabarapa, gabarapb, gabarapl2, map1lc3a, map1lc3b, map1lc3c, map1lc3cl, nprl2, zgc:92606

Gene set: cellular response to nitrogen levels (GO:0043562)
